Organism: Schizosaccharomyces pombe
Source: Gene Ontology annotations
Aspect: biological process
Evidence codes: IBA biological aspect of ancestor

Genes annotated directly (1):
- mmi1 (YTH family RNA-binding protein Mmi1): involved in, IBA

Further genes annotated to more specific terms (49):
caf1, ccr4, cid1, cid11, cid13, cid16, csl4, cti1, dcp1, dcp2, dis3, dis32, edc1, lsm1, mot2, mpf1, mpf2, mtr3, nhm1, not1, not11, not2, not3, pabp, pan2,
pan3, pdc2, ppk26, puf1, puf2, puf3, puf4, puf5, rcd1, rnc1, rrp4, rrp40, rrp41, rrp42, rrp43, rrp45, rrp46, rrp6, ski2, SPOM_SPBC9B6.11C, ste13, sup35, vts1, zfs1

GO term: mRNA destabilization
Any process that decreases the stability of an mRNA molecule, making it more vulnerable to degradative processes. Messenger RNA is the intermediate molecule between DNA and protein. It includes UTR and coding sequences. It does not contain introns.
Identifier: GO:0061157
Parent terms: is a negative regulation of gene expression; is a regulation of mRNA stability; is a RNA destabilization; is a positive regulation of mRNA catabolic process
Child terms with annotated genes: nuclear-transcribed mRNA catabolic process, deadenylation-dependent decay (30); 3'-UTR-mediated mRNA destabilization (1); polyadenylation-dependent mRNA catabolic process (12); polyuridylation-dependent mRNA catabolic process (6)
